Organism: Homo sapiens
Source: miEAA, GO Annotations indirect mature

microRNAs (515):
hsa-let-7a-5p, hsa-let-7b-5p, hsa-let-7c-5p, hsa-let-7d-5p, hsa-let-7e-5p, hsa-let-7f-2-3p, hsa-let-7f-5p, hsa-let-7g-5p, hsa-let-7i-5p, hsa-miR-1-3p, hsa-miR-100-5p, hsa-miR-101-3p, hsa-miR-101-5p, hsa-miR-103a-2-5p, hsa-miR-103a-3p, hsa-miR-106a-5p, hsa-miR-106b-5p, hsa-miR-107, hsa-miR-10a-5p, hsa-miR-10b-5p, hsa-miR-1183, hsa-miR-1184, hsa-miR-1185-1-3p, hsa-miR-1185-2-3p, hsa-miR-1199-5p,
hsa-miR-1202, hsa-miR-1205, hsa-miR-1227-3p, hsa-miR-1228-3p, hsa-miR-1229-3p, hsa-miR-1233-5p, hsa-miR-1238-3p, hsa-miR-124-3p, hsa-miR-1252-3p, hsa-miR-1253, hsa-miR-125a-3p, hsa-miR-125b-2-3p, hsa-miR-125b-5p, hsa-miR-1261, hsa-miR-1264, hsa-miR-1279, hsa-miR-128-3p, hsa-miR-1288-5p, hsa-miR-129-5p, hsa-miR-1292-3p, hsa-miR-1301-3p, hsa-miR-1304-3p, hsa-miR-130b-5p, hsa-miR-132-3p, hsa-miR-1321,
hsa-miR-133a-5p, hsa-miR-134-3p, hsa-miR-1343-5p, hsa-miR-138-5p, hsa-miR-139-3p, hsa-miR-140-3p, hsa-miR-140-5p, hsa-miR-142-5p, hsa-miR-144-3p, hsa-miR-145-5p, hsa-miR-146a-5p, hsa-miR-149-5p, hsa-miR-150-5p, hsa-miR-152-5p, hsa-miR-155-5p, hsa-miR-16-5p, hsa-miR-17-3p, hsa-miR-17-5p, hsa-miR-182-5p, hsa-miR-1827, hsa-miR-183-5p, hsa-miR-186-3p, hsa-miR-186-5p, hsa-miR-18a-3p, hsa-miR-1908-5p,
hsa-miR-190a-3p, hsa-miR-1910-3p, hsa-miR-1911-3p, hsa-miR-1914-3p, hsa-miR-1914-5p, hsa-miR-1915-3p, hsa-miR-192-5p, hsa-miR-193a-3p, hsa-miR-193b-3p, hsa-miR-194-3p, hsa-miR-194-5p, hsa-miR-1972, hsa-miR-1976, hsa-miR-198, hsa-miR-199a-3p, hsa-miR-199a-5p, hsa-miR-19a-3p, hsa-miR-19b-3p, hsa-miR-202-3p, hsa-miR-203a-3p, hsa-miR-203b-3p, hsa-miR-204-5p, hsa-miR-205-5p, hsa-miR-208a-5p, hsa-miR-208b-5p,
hsa-miR-20a-3p, hsa-miR-20a-5p, hsa-miR-20b-5p, hsa-miR-21-5p, hsa-miR-211-3p, hsa-miR-211-5p, hsa-miR-2114-3p, hsa-miR-2116-3p, hsa-miR-216a-3p, hsa-miR-216a-5p, hsa-miR-219b-3p, hsa-miR-223-3p, hsa-miR-223-5p, hsa-miR-2277-3p, hsa-miR-2278, hsa-miR-23a-3p, hsa-miR-23b-3p, hsa-miR-2467-3p, hsa-miR-2681-3p, hsa-miR-26a-5p, hsa-miR-26b-5p, hsa-miR-27a-3p, hsa-miR-27b-3p, hsa-miR-297, hsa-miR-29a-3p,
hsa-miR-29a-5p, hsa-miR-29b-3p, hsa-miR-29c-3p, hsa-miR-302a-3p, hsa-miR-302b-3p, hsa-miR-302c-3p, hsa-miR-302d-3p, hsa-miR-302e, hsa-miR-302f, hsa-miR-3065-5p, hsa-miR-30a-3p, hsa-miR-30a-5p, hsa-miR-30b-5p, hsa-miR-30c-5p, hsa-miR-30d-5p, hsa-miR-30e-5p, hsa-miR-31-5p, hsa-miR-3121-3p, hsa-miR-3123, hsa-miR-3133, hsa-miR-3135a, hsa-miR-3140-3p, hsa-miR-3149, hsa-miR-3150a-3p, hsa-miR-3155a,
hsa-miR-3155b, hsa-miR-3158-5p, hsa-miR-3163, hsa-miR-3175, hsa-miR-3184-3p, hsa-miR-3194-5p, hsa-miR-3199, hsa-miR-3201, hsa-miR-320a-3p, hsa-miR-320b, hsa-miR-320c, hsa-miR-320d, hsa-miR-324-3p, hsa-miR-329-3p, hsa-miR-335-5p, hsa-miR-338-5p, hsa-miR-340-3p, hsa-miR-340-5p, hsa-miR-34a-5p, hsa-miR-34b-5p, hsa-miR-34c-5p, hsa-miR-3529-3p, hsa-miR-3529-5p, hsa-miR-3609, hsa-miR-3612,
hsa-miR-3613-3p, hsa-miR-3614-3p, hsa-miR-362-3p, hsa-miR-3622b-5p, hsa-miR-3646, hsa-miR-365a-5p, hsa-miR-365b-5p, hsa-miR-3663-5p, hsa-miR-3665, hsa-miR-3667-3p, hsa-miR-3675-3p, hsa-miR-3678-3p, hsa-miR-3680-3p, hsa-miR-3681-3p, hsa-miR-3682-5p, hsa-miR-3689d, hsa-miR-370-3p, hsa-miR-3714, hsa-miR-371a-5p, hsa-miR-371b-5p, hsa-miR-372-3p, hsa-miR-372-5p, hsa-miR-373-3p, hsa-miR-373-5p, hsa-miR-374a-5p,
hsa-miR-375-3p, hsa-miR-377-5p, hsa-miR-378a-5p, hsa-miR-379-3p, hsa-miR-379-5p, hsa-miR-380-3p, hsa-miR-383-3p, hsa-miR-3916, hsa-miR-3917, hsa-miR-3927-3p, hsa-miR-3929, hsa-miR-3934-5p, hsa-miR-3972, hsa-miR-3973, hsa-miR-3974, hsa-miR-3976, hsa-miR-3977, hsa-miR-409-3p, hsa-miR-410-3p, hsa-miR-411-3p, hsa-miR-4252, hsa-miR-4257, hsa-miR-4269, hsa-miR-4270, hsa-miR-4273,
hsa-miR-4276, hsa-miR-4277, hsa-miR-4279, hsa-miR-4297, hsa-miR-4302, hsa-miR-4303, hsa-miR-431-5p, hsa-miR-4318, hsa-miR-432-5p, hsa-miR-4325, hsa-miR-433-5p, hsa-miR-4418, hsa-miR-4429, hsa-miR-4432, hsa-miR-4436b-5p, hsa-miR-4438, hsa-miR-4441, hsa-miR-4450, hsa-miR-4457, hsa-miR-4458, hsa-miR-4463, hsa-miR-4468, hsa-miR-4478, hsa-miR-4495, hsa-miR-4500,
hsa-miR-450a-5p, hsa-miR-450b-5p, hsa-miR-4514, hsa-miR-4517, hsa-miR-451b, hsa-miR-452-3p, hsa-miR-4524b-3p, hsa-miR-4528, hsa-miR-4534, hsa-miR-4536-5p, hsa-miR-4537, hsa-miR-455-3p, hsa-miR-4637, hsa-miR-4639-3p, hsa-miR-4640-5p, hsa-miR-4645-3p, hsa-miR-4645-5p, hsa-miR-4648, hsa-miR-4649-3p, hsa-miR-4654, hsa-miR-4655-5p, hsa-miR-4659a-3p, hsa-miR-4659b-3p, hsa-miR-4667-5p, hsa-miR-4668-3p,
hsa-miR-4673, hsa-miR-4677-5p, hsa-miR-4678, hsa-miR-4684-3p, hsa-miR-4691-5p, hsa-miR-4692, hsa-miR-4693-3p, hsa-miR-4693-5p, hsa-miR-4695-5p, hsa-miR-4696, hsa-miR-4700-5p, hsa-miR-4709-5p, hsa-miR-4710, hsa-miR-4711-3p, hsa-miR-4713-5p, hsa-miR-4722-3p, hsa-miR-4722-5p, hsa-miR-4726-3p, hsa-miR-4726-5p, hsa-miR-4727-5p, hsa-miR-4731-5p, hsa-miR-4739, hsa-miR-4753-3p, hsa-miR-4755-3p, hsa-miR-4755-5p,
hsa-miR-4756-5p, hsa-miR-4768-3p, hsa-miR-4769-5p, hsa-miR-4774-3p, hsa-miR-4779, hsa-miR-4791, hsa-miR-4793-3p, hsa-miR-4796-3p, hsa-miR-484, hsa-miR-485-5p, hsa-miR-487b-3p, hsa-miR-491-5p, hsa-miR-498-5p, hsa-miR-5001-3p, hsa-miR-5003-5p, hsa-miR-5004-3p, hsa-miR-5006-3p, hsa-miR-5008-3p, hsa-miR-5009-3p, hsa-miR-500a-5p, hsa-miR-501-5p, hsa-miR-507, hsa-miR-508-5p, hsa-miR-5088-3p, hsa-miR-5089-5p,
hsa-miR-509-3-5p, hsa-miR-509-5p, hsa-miR-5091, hsa-miR-510-3p, hsa-miR-511-3p, hsa-miR-512-3p, hsa-miR-513a-5p, hsa-miR-513b-5p, hsa-miR-514a-5p, hsa-miR-516a-3p, hsa-miR-5189-3p, hsa-miR-5193, hsa-miR-5194, hsa-miR-519a-3p, hsa-miR-519b-3p, hsa-miR-519c-3p, hsa-miR-519d-3p, hsa-miR-520a-3p, hsa-miR-520b-3p, hsa-miR-520c-3p, hsa-miR-520d-3p, hsa-miR-520e-3p, hsa-miR-520f-5p, hsa-miR-520g-3p, hsa-miR-520h,
hsa-miR-526b-3p, hsa-miR-532-3p, hsa-miR-542-3p, hsa-miR-544a, hsa-miR-548ac, hsa-miR-548ah-5p, hsa-miR-548az-5p, hsa-miR-548bb-3p, hsa-miR-548c-3p, hsa-miR-548d-3p, hsa-miR-548h-3p, hsa-miR-548m, hsa-miR-548n, hsa-miR-548t-5p, hsa-miR-548z, hsa-miR-552-3p, hsa-miR-556-5p, hsa-miR-557, hsa-miR-5571-5p, hsa-miR-5581-5p, hsa-miR-5582-5p, hsa-miR-5583-3p, hsa-miR-5589-5p, hsa-miR-5590-3p, hsa-miR-567,
hsa-miR-568, hsa-miR-5680, hsa-miR-5681b, hsa-miR-5693, hsa-miR-580-3p, hsa-miR-582-5p, hsa-miR-584-3p, hsa-miR-591, hsa-miR-603, hsa-miR-605-5p, hsa-miR-6078, hsa-miR-6086, hsa-miR-6131, hsa-miR-6134, hsa-miR-615-3p, hsa-miR-616-5p, hsa-miR-6165, hsa-miR-619-5p, hsa-miR-623, hsa-miR-624-3p, hsa-miR-627-3p, hsa-miR-640, hsa-miR-646, hsa-miR-648, hsa-miR-6499-3p,
hsa-miR-650, hsa-miR-6501-3p, hsa-miR-6504-3p, hsa-miR-6506-5p, hsa-miR-6508-3p, hsa-miR-6509-3p, hsa-miR-6511a-5p, hsa-miR-6512-3p, hsa-miR-6516-5p, hsa-miR-653-5p, hsa-miR-657, hsa-miR-660-3p, hsa-miR-665, hsa-miR-670-3p, hsa-miR-6715b-5p, hsa-miR-6720-3p, hsa-miR-6720-5p, hsa-miR-6727-3p, hsa-miR-6733-3p, hsa-miR-6734-3p, hsa-miR-6736-3p, hsa-miR-6737-3p, hsa-miR-6738-3p, hsa-miR-6738-5p, hsa-miR-6739-3p,
hsa-miR-6747-3p, hsa-miR-6749-3p, hsa-miR-675-3p, hsa-miR-6751-3p, hsa-miR-6753-5p, hsa-miR-6754-5p, hsa-miR-6756-5p, hsa-miR-6763-5p, hsa-miR-6764-5p, hsa-miR-6766-5p, hsa-miR-6770-5p, hsa-miR-6777-5p, hsa-miR-6778-3p, hsa-miR-6778-5p, hsa-miR-6780a-3p, hsa-miR-6781-5p, hsa-miR-6787-3p, hsa-miR-6790-3p, hsa-miR-6791-3p, hsa-miR-6792-3p, hsa-miR-6793-3p, hsa-miR-6800-3p, hsa-miR-6807-5p, hsa-miR-6808-5p, hsa-miR-6818-3p,
hsa-miR-6820-5p, hsa-miR-6821-3p, hsa-miR-6823-3p, hsa-miR-6825-5p, hsa-miR-6827-3p, hsa-miR-6829-3p, hsa-miR-6831-5p, hsa-miR-6834-3p, hsa-miR-6836-3p, hsa-miR-6840-3p, hsa-miR-6843-3p, hsa-miR-6844, hsa-miR-6848-3p, hsa-miR-6849-3p, hsa-miR-6851-5p, hsa-miR-6853-5p, hsa-miR-6856-3p, hsa-miR-6857-5p, hsa-miR-6870-3p, hsa-miR-6875-3p, hsa-miR-6877-5p, hsa-miR-6880-5p, hsa-miR-6881-3p, hsa-miR-6884-5p, hsa-miR-6885-3p,
hsa-miR-6889-5p, hsa-miR-6893-5p, hsa-miR-6895-5p, hsa-miR-7-1-3p, hsa-miR-7-2-3p, hsa-miR-7-5p, hsa-miR-7106-5p, hsa-miR-7110-3p, hsa-miR-7111-3p, hsa-miR-7151-3p, hsa-miR-7156-5p, hsa-miR-7157-3p, hsa-miR-7158-3p, hsa-miR-7160-5p, hsa-miR-764, hsa-miR-765, hsa-miR-766-3p, hsa-miR-766-5p, hsa-miR-767-5p, hsa-miR-7703, hsa-miR-7847-3p, hsa-miR-7855-5p, hsa-miR-7977, hsa-miR-8052, hsa-miR-8074,
hsa-miR-8084, hsa-miR-8089, hsa-miR-8485, hsa-miR-873-5p, hsa-miR-877-3p, hsa-miR-877-5p, hsa-miR-9-5p, hsa-miR-92a-2-5p, hsa-miR-92a-3p, hsa-miR-93-5p, hsa-miR-935, hsa-miR-939-5p, hsa-miR-940, hsa-miR-98-5p, hsa-miR-99a-5p

microRNA set: negative regulation of endothelial cell proliferation (GO:0001937)
